Set: gbx2
Organism: Homo sapiens
Source: Harmonizome dataset GeneRIF Biological Term Annotations
Set type: biological term
Association: gene-biological term associations from literature-supported statements describing functions of genes
Measurement: association by literature curation
gastrulation brain homeobox 2.  (NCBI Entrez Gene Database, 2637)

Genes (9):
- GBX2 (gastrulation brain homeobox 2)
- OTX2 (orthodenticle homeobox 2)
- KRT16 (keratin 16)
- TLE4 (TLE family member 4, transcriptional corepressor)
- AR (androgen receptor)
- MMP28 (matrix metallopeptidase 28)
- GATA3 (GATA binding protein 3)
- WNT11 (Wnt family member 11)
- ESR2 (estrogen receptor 2)
